Organism: Mus musculus
Source: MSigDB 2026.2.Mm, GO biological process

Members (353):
Creb3l2, Hyal1, Hyal2, Zeb1, Nkx3-2, Mex3c, Fgfr3, Kat2a, Dhrs7b, Hoxb3, Scx, Ep300, Bmpr2, Lep, Mkks, Nfia, Pbxip1, Hoxa3, Prrx2, Eif2ak3, Arl15, Otor, Ncoa2, Fosl2, Npr2,
Thbs1, Thbs3, Hand2, Smad3, Pitx1, Vps13b, Ahdc1, Igf1, Large1, Atp7a, Col11a2, Bmp2, Sfrp2, Bbs4, Rspo2, Hmgcs2, Cbs, Mir103-2, Ctnnb1, Myf5, Barx2, Enpp1, Runx2, Uncx, Wnt2b,
Gusb, Il17f, Fam83a, Bmp6, Ctsk, Xbp1, Hoxa11, Itgb3, Wnt7a, Stc1, Nr1h4, Agrn, Lpl, Scube2, Acat1, Sulf2, Srf, Atf2, Hoxd11, Acta2, Sirt1, Casr, Rara, Smpd3, Bmpr1b,
Apol6, Mboat2, Cr2, Lipa, Cst5, Sik3, Pthlh, Mycn, Clmp, Selenom, Prkaa1, Bmpr1a, Rflna, Snx19, Tgfbr2, Mir143, Hras, Nsrp1, Il6ra, Trip11, Ifrd1, Ecm1, Rarb, Pou4f2, Sh3pxd2b,
Edn1, Loxl2, Cytl1, Alkal2, Axin2, Adrm1, Adgrg6, Shox2, Ifng, Arrdc3, Col2a1, Sox9, Rxfp1, Mef2c, Bmp7, Zbtb7a, Foxd1, Osr2, Ogn, Paxip1, Fbxw4, Inhbe, Ppard, Fgfr1, Id4,
Sorl1, Fgf6, Spart, Evc, Lnpk, Bmp10, Bpnt2, Poc1a, Bgn, Ppargc1a, Mdk, Alkal1, Csf1, Rb1, Dyrk1b, Hes5, Pdgfb, Nog, Nfatc2, Col5a1, Ccn3, Six2, Trpm4, Klf7, Slc39a13,
Ddrgk1, Serpinh1, Hif1a, Adamts17, Rorc, Efemp1, Pdgfd, Trps1, Carm1, Galnt3, Ror2, Amer1, Dspp, Ptpn11, Bmp1, Epyc, Fgf18, Ptger4, Wt1, Slc26a2, Smad9, Lrp6, Rasal2, Gpr82, Cd34,
Por, Wnt5a, Mir140, Csgalnact1, Fgf9, Cd2ap, Ihh, Rela, Grem1, C3, Hoxd3, Ift80, Hyal3, Gdf6, Gli2, Ostn, Plaat3, Col3a1, Dgat2, Wnt10b, Idua, Prkg2, Acan, Runx1, Ghrl,
Serpinb7, Col9a1, Sptlc2, Col6a1, Mia3, Ebf2, Mapk14, Itih5, Mmp13, Spi1, Ccn1, Gm15290, Cflar, Foxa2, Hspg2, Smad1, Ltbp3, Cer1, Tgfbr1, Sox5, Ext1, Hand1, Zfp516, Hoxa5, Gli3,
Ccdc18, Snai1, Pax7, Pum2, Pkd1, Pth1r, Umodl1, Ubb, Col11a1, Hmga2, Wnt7b, Thrb, Gata3, Pparg, Adig, Tgfb2, Arid5a, Mkx, Gdf5, Pth, Lox, Tgfb1, Mustn1, Fgf2, Dlx2,
Col27a1, Id2, Creb5, Matn3, Bbs2, Smad5, Mir103-1, Ccdc92, Fto, Thra, Abhd15, Sox8, Tgfbi, Ap1s2, Adamts12, Mapk3, Runx3, Sulf1, Rarg, Gpr4, Bmp4, Msx1, Ctdspl2, Zbtb16, Ccn4,
Nppc, Pgrmc2, Gnas, Slc25a25, Scin, Fkrp, Dicer1, Chst11, Gpld1, Hsd17b1, Chsy1, Pik3ca, Lrrc32, Lrp5, Chadl, Osr1, Ifrd2, Wnt9a, Gdf7, Slc39a14, Wnt5b, Smad7, Lmna, Cfh, Asnsd1,
Fgf4, Gdf2, Adamts7, Trpv4, Foxa1, Mef2d, Arid5b, Pdgfrb, Rflnb, Errfi1, Frzb, Sox6, Optc, Timp1, Guca2b, Tbl1xr1, Notch1, Comp, Itgb8, Nfib, Bscl2, Fgl1, Tlr4, Tapt1, Egr1,
Glg1, Col1a1, Matn1, Snorc, Zfp219, Zmpste24, Ptger1, Parp1, Msx2, Prkca, Snai2, Foxc2, Dmd, C3ar1, Bltp1, Maf, Satb2, Ncoa1, Hoxc4, Bbs1, Lum, Esrra, Oxct1, Pkdcc, Ccn2,
Col10a1, Prrx1, Nr5a2

Gene set: GOBP_CONNECTIVE_TISSUE_DEVELOPMENT
connective tissue development
Exact source: GO:0061448
